Curated Gene Ontology annotations of one organism
Evidence codes: IDA direct assay; ISS sequence or structural similarity

deoxycytidylate 5-hydroxymethyltransferase activity (molecular function, GO:0047153)
- 42 (Deoxycytidylate 5-hydroxymethyltransferase): enables, ISS

ribonucleoside-diphosphate reductase activity, thioredoxin disulfide as acceptor (molecular function, GO:0004748)
- EcT6_00229 (Ribonucleoside-diphosphate reductase): enables, IDA PMID:4152788

Organism: Enterobacteria phage T6
